microRNA set: GO0005789 endoplasmic reticulum membrane
Species: Mus musculus
Database: miEAA, miRWalk GO mature

microRNAs (31):
mmu-miR-297a-5p mmu-miR-497a-5p mmu-miR-181a-1-3p mmu-miR-124-3p mmu-miR-30e-5p mmu-miR-19b-3p mmu-miR-149-5p mmu-miR-301b-3p mmu-miR-34b-5p mmu-let-7b-5p mmu-miR-34a-5p mmu-miR-9-5p mmu-miR-195a-5p mmu-miR-15a-5p mmu-miR-210-3p mmu-miR-26a-5p mmu-miR-324-3p mmu-miR-340-5p mmu-miR-181a-5p mmu-miR-24-3p mmu-miR-758-3p mmu-miR-223-3p mmu-miR-7b-5p mmu-miR-16-5p mmu-miR-503-5p
mmu-miR-17-5p mmu-miR-362-5p mmu-miR-449a-5p mmu-miR-425-5p mmu-miR-34c-5p mmu-miR-190a-5p
